Organism: Homo sapiens
Source: Gene Ontology annotations
Aspect: biological process
Evidence codes: IBA biological aspect of ancestor; IDA direct assay; IEA electronic annotation; IMP mutant phenotype; TAS traceable author statement

Genes annotated directly (6):
- CLEC12A (C-type lectin domain family 12 member A): involved in, IDA PMID:16239426; IEA
- FCGR2B (Fc gamma receptor IIb): involved in, TAS PMID:26683154
- HLA-G (major histocompatibility complex, class I, G): involved in, IDA PMID:20702625
- LILRB1 (leukocyte immunoglobulin like receptor B1): involved in, IMP PMID:18684926
- TMEM176A (transmembrane protein 176A): involved in, IBA
- TMEM176B (transmembrane protein 176B): involved in, IBA

GO term: negative regulation of dendritic cell differentiation
Any process that stops, prevents or reduces the frequency, rate or extent of dendritic cell differentiation.
Identifier: GO:2001199
Parent terms: is a negative regulation of leukocyte differentiation; is a regulation of dendritic cell differentiation
Regulates: negatively regulates dendritic cell differentiation
